# positive regulation of intermediate filament depolymerization

Organism: Homo sapiens
Source: Gene Ontology annotations
Aspect: biological process
Evidence codes: IBA biological aspect of ancestor; ISS sequence or structural similarity

Any process that activates or increases the frequency, rate or extent of intermediate filament depolymerization.

Genes annotated directly (1):
- NES (nestin): involved in, ISS; IBA

Identifier: GO:0030844
Synonyms: up regulation of intermediate filament depolymerization; up-regulation of intermediate filament depolymerization; upregulation of intermediate filament depolymerization
Parent terms: is a regulation of intermediate filament depolymerization; is a positive regulation of cytoskeleton organization; is a positive regulation of protein depolymerization
Regulates: positively regulates intermediate filament depolymerization
